# MP_ABNORMAL_TEGMENTUM_MORPHOLOGY

Organism: Mus musculus
Source: MSigDB 2026.2.Mm, Mammalian Phenotype Ontology

any structural anomaly of the floor of the midbrain which extends from the substantia nigra to the level of the cerebral aqueduct

Members (5):
Kif2a, Hipk2, Pou4f1, Nr4a2, Tmem67

Exact source: MP:0006100
